# Vascular smooth muscle cell(VSMC), Olfactory neuroepithelium

Organism: Homo sapiens
Source: CellMarker 2.0
Tissue: Olfactory neuroepithelium
Condition: normal

Marker genes (2):
- MYH11 (myosin heavy chain 11): experiment (PMID 32066986)
- TAGLN (transgelin): experiment (PMID 32066986)

Cell Ontology: CL:0000359
Papers: Single cell analysis of olfactory neurogenesis and differentiation in adult humans. Nature neuroscience 2020 (PMID 32066986)
